PHENMEDIPHAM
Homo sapiens, Probes & Drugs

Targets (4):
- MAPK1 (mitogen-activated protein kinase 1): biochemical pActivity 4.5
- FAAH (fatty acid amide hydrolase): biochemical pActivity 6.62
- CYP3A4 (cytochrome P450 family 3 subfamily A member 4): biochemical pActivity 4.6
- ALDH1A1 (aldehyde dehydrogenase 1 family member A1): biochemical pActivity 4.62
